Set: choroid plexus of the lateral ventricle
Species: Homo sapiens
Database: Harmonizome dataset Allen Brain Atlas Adult Human Brain Tissue Gene Expression Profiles
Set type: tissue
Association: gene-tissue associations by differential expression of gene across tissues
Measurement: gene expression by microarray

High expression (1641):
IGF2R, ADPGK, CFH, CFB, PHACTR2, SPG21, GSDMD, PTPN14, LOC440792, MPDU1, PDK4, PECR, CTAGE11P, DDIT4, GOLGA8J, NPC2, RAB3GAP2, GGA2, SH3KBP1, COBLL1, PPP3CC, MTARC2, SMPD2, TTC23, ODC1,
PLA2G5, LOC440181, ACSS1, DNPH1, GOLGA2P10, TMC5, LAMB2, MGP, ADCY9, KCNA5, GLT8D2, HFE, SLC7A6, SERF2, SLC35F5, ALG8, RAPGEF1, ADIPOR1, SLC25A39, PGBD3, PGPEP1, ALDH3A2, ALDH3A1, ANAPC1, NHSL3,
EEF1A1, CALR, CYTH4, PDHA1, RILPL2, CALCOCO2, MRPS6, IFI30, AKR7A2, AKR7A3, ISYNA1, OCA2, POM121L4P, TMEM185A, NID2, OSTM1, ATP10D, SLC6A20, CTSK, CTSA, CTSD, AMMECR1, UBA5, PWP1, GNS,
ACOT11, NFKBIZ, PLAC9, WDR91, DMRT3, PROS1, SLC23A2, DOCK8, NT5DC1, PPIF, TPPP2, COL9A1, ARL13B, SLC4A5, SLC4A2, MXRA7, HACL2, ITGB5, USP36, KRT8P41, CLYBL, C1QBP, EEF1A1P9, LRP6, LRP5,
STIM2, MAPKAPK2, LINC01590, XBP1, AP5Z1, LINC00310, ECRG4, CDCA7, ZNF592, DNASE1L1, SFRP1, SFRP5, TCEAL9, PLA1A, IFRD1, CPVL, PPP1R14B, CHSY1, SNED1, SOD3, CARS2, CREB3L2, CSRNP1, TLCD5, GEM,
PHF8, RPS20, GOLGA6L5P, TMBIM6, TMBIM4, DRD4, ENTPD7, PROCR, ODF2, RFLNB, DIAPH1, KRTCAP3, CYS1, PSKH1, CBX5, ZNF875, HM13, OXA1L, SLC12A4, BCL2L1, OS9, PLGRKT, AAR2, CD59, TP53I13,
FRAT2, POLR3E, HPD, EEF1D, PDXDC1, LHFPL2, PRKD2, TWNK, OXSM, RUNX1-IT1, LOC440434, CDHR5, NOP53, LEPROT, DGCR6, MTRF1, SCFD1, CTAGE9, CTAGE4, MIA2, CTAGE6, GMCL2, TCTN3, TCTN1, SYNE2,
HSD17B14, ZNRF2, FLNA, SAP30BP, PLBD1, CTAGE15, TSKU, PHKB, TM7SF2, THADA, NXNL1, RSPRY1, STT3A, SLC13A4, PMM2, ZC3H14, SWAP70, ERICH2, TCEA3, PNN, MR1, CNPY3, CNPY2, IGFBP7, CLIC6,
ZNF133, GTF2F2, SULF1, HVCN1, PALMD, PRECSIT, ACOX2, LMNA, KRT5, SAMHD1, RREB1, METTL27, ALDH18A1, YTHDF2, USP46-DT, CCDC51, MORC4, GOLGA2P3Y, LOC647030, STAB1, WFIKKN2, ACADVL, ZNHIT1, ME2, EEF1A1P24,
TM9SF1, PLA2G4E, FUZ, LYSMD3, HSF1, ROR2, B4GALT1, FCN3, PBXIP1, HDLBP, TMEM59, PRND, EIF4E2, WDR73, CDO1, CALML4, PDGFRB, TRIM22, RAB3IL1, ABHD2, FAM120A, FZD2, FZD6, FZD8, USO1,
TBC1D2B, ANKRD37, TXLNGY, SLC24A4, RGR, SLC7A8, PAQR5, NME2P1, FABP5P3, ACTR3C, EEF1A1P12, SLC30A10, PEX11A, MGAT2, USP39, PPFIBP2, QSER1, SLC5A3, SLC5A5, HS3ST3B1, MAN2B1, UBD, AKR1A1, KCNJ13, TLCD2,
APRT, LACTB, TNFRSF10C, TNFRSF10B, CIAO2A, NHS, COMTD1, MMUT, DHODH, TRPM7, TRPM3, SULT1C2, TFDP1, GALNT10, GALNT11, LIMK2, PTBP1, PRAP1, SLC71A2, SEC31A, DISP1, FHIT, BIN3, SYTL3, PLEKHH2,
CIB1, FAM117A, PTPN1, AGBL5, GPNMB, LOC390760, CCNO, GSTP1, SLCO1C1, SYS1, GEMIN4, TGM2, GRSF1, INPP5K, ANXA4, CPT2, SLC19A2, SLC19A1, FAF2, SLC38A11, UAP1L1, MMP14, ALG11, RARRES2, PXDN,
WARS2, KLHL21, PGAP6, POPDC2, LPP, GOLGA2P7, NSFL1C, COPB1, COPB2, TFCP2L1, OTX2, EEF1B2, PLS1, QTRT2, FLJ38668, PRDX5, RDH10, ACADM, NFE2, DEF6, LOC100049716, RBP1, RHOD, OGFOD3, TRAF5,
ELL3, GK, GPT, MICA, DHRS3, PFKFB2, MAP3K8, MARVELD1, MARVELD3, SETD4, FARS2, BTBD19, FAM161A, FGF2, TXNDC11, FOCAD, NET1, TRIB1, PRR5-ARHGAP8, NR4A1, ABCC1, NDUFB5, PDIA3P1, RBM39, LYPLA2,
CAB39L, NWD1, OSMR, TMEM39A, GEN1, ABCA4, NBEAL1, TPP1, INTS9, STK36, CHRNB1, CSNK2A2, PCARE, CDR2, SPR, SPPL2A, ATP2A1, ATG4A, TMC4, DGLUCY, SLC39A12, SLC39A14, MICAL2, BMP6, DR1,
PRDM16, BCAT2, CYSTM1, ACAT1, LIMD1, YIF1A, SLC16A6P1, PTK7, ATG16L1, AFF1, CCDC9B, NMNAT1, MSI2, COQ9, HBZ, ACTR8, CDKN1A, TMEM129, ZC3H7A, ADAT2, SEC24A, LUM, STX2, GNPTG, KIF23,
CAAP1, TNFAIP8, TBC1D8B, CD63, DNASE1, SMIM3, SERPINF1, NQO1, ARRDC1, LCN12, COX18, TPM2, FBXW8, TJP3, CCT6A, EIF4G3, EIF4G1, PRODH, ASCC2, MKI67, DEFB124, BUB1B, ECHDC3, SLC2A12, BSG,
FCGRT, ADAMTSL3, CA2, RGL3, RGL2, NDUFA1, STGC3, ARHGEF19, SLC39A7, ARSA, HEXA, HEXB, FBLN2, FBLN1, ZBED10P, ZNF185, CRPPA, VAMP8, TGFBI, DNAJC1, NAGA, MFAP4, TNFSF13, SFXN4, SFXN2,
CROT, RPE65, MORN2, ORAI1, FABP4, FABP5, ADH1C, SLC30A5, SLC30A7, SLC30A1, EML4, CNN2, RPL13A, FLJ45513, RPP38, CYP2U1, LILRB3, TYRP1, RCCD1, NUDT9, NUDT7, RPLP1, KTN1, SLC16A6, LYVE1,
SLC15A4, ZNF106, KCNJ8, PEX13, AIFM2, AIFM3, IL17RD, IL17RC, TUBB4B, ATPAF2, CCL4, ACCS, NME2, GSTM3, TMF1, FCGBP, ANKHD1-EIF4EBP3, ADTRP, ZBTB40, MRPL53, VEPH1, SYNJ2BP, RRAD, NOD1, LAMC3,
LAMC1, RWDD4, PKD1L2, HYAL1, LOC389033, MCCC2, ZDHHC6, GPR155, KTN1-AS1, TM4SF1, IER3, LRRC37A6P, NECTIN2, MCEE, PDIA6, CD163, HOMER2, RCBTB2, SCMH1, TXNDC5, PRMT9, HMGCL, PRMT6, SLC16A11, PLIN5,
CD276, PPARA, FUCA1, FUCA2, METRNL, SLC46A1, EPAS1, ADHFE1, STING1, INPPL1, LMAN2, IDH2, IDH1, GLYR1, QARS, SACK1H, CLTRN, SQOR, AKAP13, AKR7L, CDH1, CDH3, C1orf53, MERTK, SLC5A6,
ALDH4A1, AGTRAP, MYO7A, NFE2L1, P3H1, BCAR3, ABCC6, GOLGA4, ZZEF1, MRPL58, LDHD, PLEKHG2, FOLR1, COL4A3, RETSAT, CFHR3, TUFM, MTRF1L, PLPP5, CMKLR2, ACR, CES2, UCP2, FAM3B, NDUFS1,
RGS9BP, PTER, ATP13A5, ZDBF2, CTBS, RBBP8, LRBA, SLC35D1, MLLT1, TMEM98, RPS17, DYNC2I2, BRD10, MBD6, SLC25A10, CLDN1, CLDN3, CLDN4, CLDN5, TNFRSF14, TNFRSF1A, ISOC2, DAP, AGA, PIK3C3,
COL1A1, LOC440311, PRADC1, RAB11FIP1, NUBP2, GAS1, GOLGA6L9, HEMK1, POLR2L, TMEM238, MSX1, TAB3, TMCO1, TMCO4, SGK1, ACP5, ACP1, AIFM1, CCZ1, CCDC93, SETDB2, FGGY, RABEP2, IL6, PARS2,
ECI1, FOXN3-AS1, GDF15, LMF1, IFRD2, MAPDA, COG7, MYOF, NARS2, GMPS, LYPLA2P1, CDKN2A, CLDN23, IDE, GSTK1, MTMR9LP, MRPL34, GON7, MTMR14, ADPRH, C7, CP, SH3D19, NUCB2, SRPRA,
SOCS3, IL1R1, ABHD11, EOGT, NTPCR, GTF2E1, FRK, ASMTL-AS1, MFRP, WBP1L, PDCD4-AS1, GPR84, CCDC102A, BRMS1, TMEM116, TMEM117, SLC35A3, PXDC1, PYROXD2, SMC6, RCC1L, TTC7A, UGT2A1, SLC41A1, LRRN4CL,
CCDC47, CRYBG1, PCCA, GPX1, LARGE2, KL, F5, TEX261, VSIG4, FASTKD1, ABHD14B, MAGIX, TYW1, IFTAP, TSPAN6, TSPAN4, ABRAXAS1, RAB34, RAB38, ARMC9, TTR, TMEM260, TOP1, RPN2, DGCR6L,
VASN, LYPLAL1, SLC25A6, DECR1, COL3A1, BATF3, MTFP1, GTF2IRD1, CNIH1, MCRIP2, CWC25, STX18, MOSPD1, DPP7, HS1BP3, GOT2, IKBIP, ELOVL7, TMEM106C, RIC1, SLC9D1, TNNC1, GMCL1, SEC63, VGLL4,
UBN1, NADK, AHCYL2, GPX7, GPX8, YIPF2, SND1, ETFDH, DARS2, PRDM16-DT, BET1L, SELE, CCN1, GPR146, GATD1, TMX2, SMOC2, SLC2A10, ERLIN2, COMMD4, PRPS1L1, TBC1D14, ELAC2, DDR2, UQCC3,
MROH7, PTPN6, TNPO1, AP1G1, LIG3, SLC16A4, SCAP, HADH, ZNF211, ALG2, NLRX1, WHAMM, ZNF407, ABCB7, TRIP10, DHX57, TMEM115, GSTCD, FGD4, SINHCAF, STOX1, SFTPD, INO80C, DERA, NAT9,
XPNPEP3, ARSL, CRHR2, CRLS1, CNIH4, ADI1, LSR, MITF, UBE2D4, MTX1, DSN1, TTC4, SOSTDC1, DOK7, PLD5, LINC00689, SUGCT, ANAPC16, SIX1, MRPL49, NBPF4, EFCAB7, ATP13A1, IFT43, FBN1,
TOM1L1, HIBCH, PDIA3, GPR63, NR6A1, TMEM64, CEMIP, BCL3, GOLGB1, KCTD10, MRPS27, SH2D4A, AMPD2, ENTR1P2, TMEM45B, SDK1, LARP4, SLC25A30, LOXL1, SCARB1, SLC66A3, TMEM147, POFUT2, CLN5, FUOM,
DCUN1D2, SLC25A38, NSUN5P2, SELENON, EZR, HCK, CMTM6, IARS2, CHPF2, CALU, ACE2, SLC35F6, TMEM248, SNTB1, DNAJC4, ZGPAT, C14orf93, SGMS1, GLB1L2, GANAB, ARNT, TMEM35B, ERGIC3, SHISA5, LOC100288367,
LRRC42, SLC31A1, SLC38A10, ARHGEF35, ECHS1, DLG5, AMFR, HSF2, CSKMT, PRINS, DUSP1, CSGALNACT2, DNASE1L3, TRAM1, SEC61A1, QNG1, VWA8, RBM41, CTH, RABGAP1L, TMEM219, ARL4A, PIP5K1B, P4HA2, MSRB3,
CA12, FAM114A2, MLX, COQ4, TTLL4, SMG5, AAAS, B9D2, ITPKC, ERCC6, FUBP1, ABHD13, DKFZP586I1420, WHAMMP3, MTIF3, NEDD9, UVRAG, HIC1, C5orf15, RPA4, MYH11, VCL, ITPRIP, BHMT2, GRM8,
RANBP2, TOR1AIP1, APH1B, AQP1, SCAMP2, NT5C2, NOTCH2NLA, IRAG1-AS1, MAP2K6, ORMDL3, ARAP1, NFKBIA, MAPKAPK3, HTR2C, DNAJC3, CAVIN3, ZSCAN5A, SLC61A1, EIF2D, PPP1R3B, FBH1, NEAT1, SCARF1, RPS16, WDR97,
PUSL1, IMPA2, FYB2, REPIN1, PRKCQ, C1orf56, LOC100131564, ITPKB, ATF6, GSTM1, CTNS, CHST11, SCPEP1, COL8A2, SLC2A1, PRDX4, ALG3, FAM163A, DCP1B, TOP1P1, PRKX, TMEM208, CMKLR1, CSAD, BTN2A2,
ZBTB11-AS1, KDELR2, TIMP3, LRCH4, CKMT2, PM20D2, CEP152, RPS27L, GALNT2, RPS2, PGGHG, ACAD11, CYP39A1, ICAM3, ATL3, LOC100289058, PABIR2, PRSS12, L3MBTL3, SPRY1, GPATCH2, TFDP3, LNX2, GOLM1, TTC38,
TTLL9, MCFD2, MRPS16, BMP4, RPL6, MBOAT2, COQ6, DNMBP, WTIP, CHID1, GCDH, DPH5, KBTBD12, SCGB1D1, KARS1, GLRX5, MPZL1, ABCA7, RBM20, LRP10, ORAI2, DMKN, ATRAID, NFATC2, RARS2,
POU2AF1, GPR157, TMED5, SUCLG1, OGDHL, POM121L8P, RNF135, PLEC, GPR143, PARD6B, FAM114A1, ACADSB, ANKRD27, MFAP3L, BACE2, NAA40, ZSCAN20, ACACB, ARIH2, HERC2P4, SNTB2, PPFIA1, TXNDC15, SHLD2, BCL2L12,
BCAR1, ARHGAP4, RBM45, SEC24B, DAB2, BMF, TTC5, THG1L, FAAP20, PALS1, SHC1, FAT1, NAA25, IGFBP4, ARIH1, OXNAD1, WDR13, RPS28, SYPL2, SEC16A, WDR31, RECQL5, CYP4V2, UBE2Q2P1, MAN1C1,
IVD, COL4A4, GFPT1, LOC730101, DCPS, KRI1, C5AR1, IFITM2, MS4A7, CDKL4, TBC1D1, PRSS8, ATP6V0A4, MYL9, CCDC187, GLB1L, KANK1, LDB1, OLFML1, EP400P1, PHF10, COL10A1, AK3, RRAS2, DNAJB12,
ACADS, GTF2H1, PER1, HADHA, CCL14, CDC42EP3, NBR2, SNX29P2, LINC00472, LAPTM4A, POU5F1, TRMT9B, TMEM150A, TGFBR2, LAG3, DHRS4, VWA5B1, SOAT1, PRELP, MDFIC, BHLHE40, LRRC1, ZNFX1, TMEM14B, SDHCP2,
DNAJB6, LOC400684, EFEMP2, MS4A6A, ASXL1, GASK1A, TMEM179B, ITGB3BP, HIBADH, FYCO1, SSC5D, NAGLU, PHB1, S100A11, MAPK15, EIF4B, PI4K2B, SERINC4, WDFY4, HDAC7, LOC729305, SLC6A16, EPHX2, EPOR, TIGD7,
FOXO1, ZNF511, USP34, LPGAT1, TNIP2, FMO1, NDUFC1, STAP2, FSTL1, TMEM164, COLQ, DEGS1, H1-2, CUL4A, REST, CCNC, DDX52, NHSL1, SRSF6, KCNE3, CRTAP, GSTM4, CSTB, METAP1D, SIL1,
DCDC2, USP40, LRRC8C, PIBF1, ECI2, NUDT19, CTSLP6, COLEC11, PRRG4, ACY1, FADS3, DKC1, EIF3D, NEMP2, GALM, AKT2, P4HB, MTAP, COA1, ATP13A4, NEU1, CLEC10A, ETFA, CTSL, BCOR,
DDX3Y, PPP1R16A, ITIH5, UACA, LAMB1, NEUROG3, DIDO1, LEPR, TRIM26, GPX3, GBGT1, SMAD6, CCL3, PRXL2C, ILF2, MTRFR, MED12L, NHERF1, ZNF684, DRAM1, TRAPPC11, TRAF4, PHKA1, CPXM2, NUFIP2,
CTNND1, NHSL2, OSBPL9, SLC29A4P1, MED25, PLEKHG4B, IL1B, TNFAIP3, TMEM220, TTC17, COPZ2, IRF7, ACP6, FBXW9, COL6A2, FH, C1RL, ZNF662, PPRC1, HYPK, PDPN, METTL24, SMUG1, BLNK, CA5BP1,
NBPF7P, PHYH, BCCIP, TRIP6, ZNF295-AS1, TMEM38A, CCPG1, PHC2, CATSPER3, SERTAD1, B9D1, VEGFB, MCL1, MS4A6E, LAMA3, PABPC1, EMG1, LOC100133211, PDS5A, TMEM14C, GSTM2, TXNRD3, COPZ1, SGMS2, TCF7L1,
EYA1, ZNF514, FRMD3, COL18A1, CCND1, RIN2, CA14, DHX29, P4HTM, PABPC1L, SDC4, PCOTH, RCN3, GOLGA8IP, IGF2, DDX54, PTPRJ, RBPMS, ZNF440, SCRN2, TCP11L2, EIF3I, SAT1, PCBD2, CETP,
CDHR1, ACOX3, TIMELESS, PARP3, MGST2, SELENOF, TXLNA, CTSZ, WDR3, PDIA5, ITPRIPL2, P2RY2, MARCO, GULP1, GPX1P1, GRTP1, NAXE, ATP2B3, IPO4, EPHB4, BRI3, ATOSA, TRIP11, ITGB7, FCHO2,
MARVELD2, GEMIN6, PMPCA, NOP14, TMEM88, ORAI3, ARAF, MLYCD, LMX1A, GTF3C6, CTNNAL1, PPARGC1A, TENT2, DERL1, MRRF, NEURL2, TOR3A, SLC49A3, UBXN6, DNAJC3-DT, ZNF862, SLC37A2, PDZRN3, RPLP0, GNG5,
OSTC, SDHC, F3, H2AC19, S100A13, PDLIM5, KISS1R, IER2, CEBPB, PMVK, RPS6, PRPS1, LOC100294362, SCO1, MYH9, TMEM38B, PAPOLA, KCNK13, GRB10, BLTP2, LLGL2, KDM5D, GSTM2P1, GTF3C1, ZBTB43,
DNAI1, AHCY, MLEC, SON, ESRP2, SHQ1, MTERF3, TMED9, EFHC2, POLDIP2, PTCD3, TMEM109, OGN, S100A4, HHAT, DENND2A, CLUL1, MED14, TMEM139, OGFOD2, CDV3, TACC2, MYCBP, IFITM3, HSD17B8,
CIAO1, RHBDF1, OPLAH, NAAA, TMEM102, MS4A4A, ZNF224, MRPL12, PTPMT1, PPP1R12C, SERPINB1, RRBP1, OCLN, ZNF735, NOM1, RSPH3, MACF1, CCDC40, TCTA, TPTE, ARHGAP18, USP2, CBR1, TRIM38, IZUMO4,
IFT172, VWF, DENND2C, SNX25, DERL2, TBX15, A4GALT, DHRS1, EIF4A1P6, WDR6, SNRPA, TGIF2, SLC4A10, ARHGAP17, MDM2, ARL17B, NCLN, FAM86C2P, CIMAP3, MICU2, ASCC3, CGNL1, RPLP0P2, LTBR, RPN1,
GLMP, KCNE1, TPR, ELMOD2, CLCN7, LAGE3P1, FLOT2, CFLAR, FHOD1, SNHG5, WWP2, PTGR2, CCDC80, AFG3L2, NSUN5, SYMPK, ORMDL2, VNN2, MED9, WDSUB1, CCNL1, ADAMTSL4, FCGR2B, GSR, PDHB,
C11orf16, CLINT1, IGFBP2, C8orf76, SLC12A7, OGDH, SPINK2, HPGD, PIGB, HSPD1, ABHD3, TMEM11, LOC100288570, MTHFR, SCAF11, LRRC32, SAMD15, ARHGEF26, WDR5B, FOXJ1, SSR2, PANK1, PARVA, ZNF84, HOGA1,
MIOS, CMBL, MRPL32, ANG, PNKP, PBX4, KRT7, DAZAP1, GCC2, FOS, PPP1R13B, ATAD3A, LONP1, LOC100132831, EPB41L4A, N4BP2L2, PDLIM4, RPL13, FGFR2, BLTP1, DYNLT1, EPHX1, ADPRS, DLST, HIPK3,
IRF2BP2, METTL21A, TAPBPL, SLC71A3P, PML, IFITM4P, DTWD2, ZMYM1, CDK7, LRIG3, KIF9, RUFY1, SNX14, MCM9, NAP1L4, ALDH1A3, RUNX1, TP53TG1, ZNF75A, DPCD, VEGFA, TMT1A, LTBP1, SERPINH1, HDDC2,
SPECC1L, TNFSF13B, TGDS, LACTB2, MRPL47, SLC35E1, MRM3, EIF4EBP2, AKAP14, MORC2, BTC, VPS13B, PROSER3, BORA, TBL2, IFT122, EIF4EBP1, DSE, ARHGEF16, ELAC1, PHACTR4, FDX1, KLHDC8B, ZNF345, MRC2,
FECH, DENND2D, COL9A3, POLL, SAMD4B, PLXNB2, ABCC5, ART3, UQCC5, PYM1, NFATC1, BUD23, SEC23IP, SLC25A43, UBE2D3, MBL1P, CNMD, TMPPE, COL5A3, TDP1, SMTN, ADAP2, PXMP4, LMCD1, WLS,
N4BP3, MALL, ANKRD54, DHX32, BATF2, TBCD, C6orf89, APLP2, SEC13, EGR1, COPG1, ST13P4, SELENOS, CCDC117, GPR107, IGFALS, CIART, NSUN7, DYNC2I1, MTFR1, KDELR1, ZNF234, E2F6, PLP2, LRRN2,
DDOST, PPIC, KDELR3, HGD, MTMR11, GSTO2, NAPRT, FZD4, INTS14, SGSH, CRIM1, CAT, JUNB, C8orf88, TANGO6, SZRD1
